Organism: Homo sapiens
Source: Alliance of Genome Resources disease annotations
Evidence codes: IAGP association of genotype and phenotype; IEA electronic annotation

Associated genes (5):
- KCNQ1 (potassium voltage-gated channel subfamily Q member 1): implicated, IAGP
- KCNJ2 (potassium inwardly rectifying channel subfamily J member 2): implicated, IAGP
- SLC4A3 (solute carrier family 4 member 3): implicated, IAGP | implicated via orthology, IEA based on slc4a3 (Dre)
- KCNH6 (potassium voltage-gated channel subfamily H member 6): implicated via orthology, IEA based on kcnh6a (Dre)
- KCNH2 (potassium voltage-gated channel subfamily H member 2): implicated via orthology, IEA based on Kcnh2 (Mmu) | implicated, IAGP

Disease: short QT syndrome
A heart conduction disease that is characterized by heart arrhythmia defined as a short QT interval on an EKG (less than 300 ms) that does not significantly change with heart rate, tall and peaked T waves, and a structurally normal heart.
Identifier: DOID:0050793
Parent terms: is a heart conduction disease; is a syndrome; is a Cardiac Arrhythmias
